# loss of hippocampal neurons

Organism: Mus musculus
Source: Mouse Genome Informatics, Mammalian Phenotype annotations of single-gene genotypes

loss of neurons in the hippocampal region of the brain, commonly due to an apoptotic event

Genes whose perturbation gives this phenotype (8):
- Alg13 (asparagine-linked glycosylation 13): Alg13<em1Bayu>/Y PMID:30872163
- Cacng2 (calcium channel, voltage-dependent, gamma subunit 2): Cacng2<stg>/Cacng2<stg> PMID:8229188
- Cst3 (cystatin C): Cst3<tm1Karl>/Cst3<tm1Karl> PMID:15450354
- Dcx (doublecortin): Dcx<tm1(HBEGF)Pfba>/? PMID:23575857
- Nr4a3 (nuclear receptor subfamily 4, group A, member 3): Nr4a3<tm1Omc>/Nr4a3<tm1Omc> PMID:15456880
- Plcb1 (phospholipase C, beta 1): Plcb1<tm1Hssh>/Plcb1<tm1Hssh> PMID:9305844
- Prkab1 (protein kinase, AMP-activated, beta 1 non-catalytic subunit): Prkab1<Gt(RRR454)Byg>/Prkab1<Gt(RRR454)Byg> PMID:19217427
- Tafa2 (TAFA chemokine like family member 2): Tafa2<tm1Zgwg>/Tafa2<tm1Zgwg> PMID:30137205

Identifier: MP:0003240
Parent terms: is a abnormal hippocampus neuron morphology
